# Nitrogen Oxides

Organism: Homo sapiens
Source: Harmonizome dataset CTD Gene-Chemical Interactions
Set type: chemical
Association: gene-chemical associations by manual literature curation
Measurement: association by literature curation

Genes (16):
BAX BCL2 BID CASP3 CASP8 CASP9 CYCS FAS FASLG GSTP1 JUN MAP3K1 MAPK8 MCL1 TNF TP53

Link: http://ctdbase.org/detail.go?type=chem&acc=D009589
